Gene set: TG(24:0/20:3(5Z,8Z,11Z)/20:2n6)
Species: Homo sapiens
Database: Harmonizome dataset HMDB Metabolites of Enzymes
Link: http://www.hmdb.ca/metabolites/HMDB47304
Set type: metabolite
Association: protein-metabolite associations by manual literature curation
Measurement: association by literature curation

Genes (34):
APOA1 APOA4 APOA5 APOB APOC3 APOE CD36 CEL CES1 CETP CPT1A CPT1B CPT2 DGAT1 DGAT2 LIPA LIPC LIPE LIPF LIPG LPL MGLL MOGAT1 MOGAT2 MOGAT3
MTTP P4HB PLB1 PNLIP PNLIPRP1 PNLIPRP2 PNPLA3 PNPLA4 SLC27A1
